Organism: Homo sapiens
Source: Alliance of Genome Resources disease annotations
Evidence codes: IAGP association of genotype and phenotype; IEA electronic annotation

Associated genes (2):
- TUBG1 (tubulin gamma 1): implicated, IAGP | implicated via orthology, IEA based on TUB4 (Sce), Tubg1 (Mmu)
- TUBG2 (tubulin gamma 2): implicated via orthology, IEA based on TUB4 (Sce)

Disease: complex cortical dysplasia with other brain malformations 4
A complex cortical dysplasia with other brain malformations that has material basis in autosomal dominant inheritance of heterozygous mutation in the tubulin gamma 1 gene on chromosome 17q21.
Identifier: DOID:0090138
Synonyms: CDCBM4
Parent terms: is a autosomal dominant disease; is a complex cortical dysplasia with other brain malformations
